CALML5
Homo sapiens, Harmonizome dataset NURSA Protein-Protein Interactions

calmodulin-like 5. This gene encodes a novel calcium binding protein expressed in the epidermis and related to the calmodulin family of calcium binding proteins. Functional studies with recombinant protein demonstrate it does bind calcium and undergoes a conformational change when it does so. Abundant expression is detected only in reconstructed epidermis and is restricted to differentiating keratinocytes. In addition, it can associate with transglutaminase 3, shown to be a key enzyme in the terminal differentiation of keratinocytes. [provided by RefSeq, Jul 2008] (NCBI Entrez Gene Database, 51806)

Link: http://www.ncbi.nlm.nih.gov/gene/51806
Set type: interacting protein
Association: protein-protein associations by co-occurrence of proteins in complexes recovered using IP-MS
Measurement: protein complex by immuno-precipitation followed by mass spectrometry

Genes (1):
PKP1
